Phenotype: Joint hypermobility (part 2 of 2)
Species: Homo sapiens
Database: Human Phenotype Ontology gene annotations
Description: The capability that a joint (or a group of joints) has to move, passively and/or actively, beyond normal limits along physiological axes.
Identifier: HP:0001382
Synonyms: Double-Jointed; Extensible joints; Flexible joints; Hyperextensible joints; Increased joint mobility; Increased mobility of joints
Parent terms: is a Abnormality of joint mobility
Child terms with annotated genes: Generalized joint hypermobility (56); Ankle hypermobility (5); Small joint hypermobility (76); Large joint hypermobility (10)

Genes with this phenotype in their diseases, continued:
- MLXIPL: Williams-Beuren syndrome (OMIM:194050, frequent)
- MRAS: Noonan syndrome (ORPHA:648, very frequent)
- MRE11 (MRE11 double strand break repair nuclease): Ataxia-telangiectasia-like disorder (ORPHA:251347, occasional)
- MSL2: Karayol-Borroto-Haghshenas neurodevelopmental syndrome (OMIM:620985, 4/15)
- MTM1: X-linked myotubular myopathy-abnormal genitalia syndrome (ORPHA:456328, occasional)
- NAE1: neurodevelopmental disorder with dysmorphic facies and ischiopubic hypoplasia (OMIM:620210, 2/4)
- NANS (N-acetylneuraminate synthase): spondyloepimetaphyseal dysplasia, Genevieve type (OMIM:610442, occasional)
- NCF1: Williams syndrome (ORPHA:904, occasional)
- NEDD4L: Periventricular nodular heterotopia (ORPHA:98892, frequent)
- NF1: Neurofibromatosis type 1 due to NF1 mutation or intragenic deletion (ORPHA:363700, frequent)
- NFIX: Marshall-Smith syndrome (ORPHA:561, very frequent)
- NGLY1: Alacrimia-choreoathetosis-liver dysfunction syndrome (ORPHA:404454, occasional)
- NIN: Seckel syndrome (ORPHA:808, frequent)
- NKAP: intellectual developmental disorder, X-linked, syndromic, Hackmann-Di Donato type (OMIM:301039, 9/10)
- NONO: intellectual developmental disorder, X-linked, syndromic 34 (OMIM:300967); Macrocephaly-intellectual disability-left ventricular non compaction syndrome (ORPHA:466791, occasional)
- NOTCH2: acroosteolysis dominant type (OMIM:102500, 5/9); Hajdu-Cheney syndrome (ORPHA:955, frequent)
- NOTCH3: lateral meningocele syndrome (OMIM:130720, 6/6); Lateral meningocele syndrome (ORPHA:2789, frequent)
- NPHP1: Bardet-Biedl syndrome (ORPHA:110, occasional)
- NPR2: acromesomelic dysplasia 1, Maroteaux type (OMIM:602875); Acromesomelic dysplasia, Maroteaux type (ORPHA:40, frequent)
- NPR3: Boudin-Mortier syndrome (OMIM:619543, 3/4)
- NRAS: Noonan syndrome (ORPHA:648, very frequent)
- NSD1: Sotos syndrome (ORPHA:821, frequent); Sotos syndrome (OMIM:117550, 1/1); Weaver syndrome (ORPHA:3447, occasional)
- NSDHL: CK syndrome (ORPHA:251383, frequent); CK syndrome (OMIM:300831)
- NSMCE2: Seckel syndrome (ORPHA:808, frequent)
- NUP85: Seckel syndrome (ORPHA:808, frequent)
- OBSL1: 3M syndrome (ORPHA:2616, frequent)
- OCRL (OCRL inositol polyphosphate-5-phosphatase): Oculocerebrorenal syndrome of Lowe (ORPHA:534, frequent); oculocerebrorenal syndrome (OMIM:309000)
- ORC1: Meier-Gorlin syndrome 1 (OMIM:224690); Ear-patella-short stature syndrome (ORPHA:2554, very frequent)
- ORC4: Meier-Gorlin syndrome 2 (OMIM:613800); Ear-patella-short stature syndrome (ORPHA:2554, very frequent)
- ORC6: Ear-patella-short stature syndrome (ORPHA:2554, very frequent)
- OTX2: syndromic microphthalmia type 5 (OMIM:610125)
- P3H1: osteogenesis imperfecta type 8 (OMIM:610915, 1/2)
- P4HB (prolyl 4-hydroxylase subunit beta): Cole-Carpenter syndrome (ORPHA:2050, occasional)
- PAK2: Knobloch syndrome (ORPHA:1571, occasional)
- PAX2: renal coloboma syndrome (OMIM:120330); Renal coloboma syndrome (ORPHA:1475, occasional)
- PCGF2: turnpenny-fry syndrome (OMIM:618371, 1/2)
- PCNT: Seckel syndrome (ORPHA:808, frequent); Microcephalic osteodysplastic primordial dwarfism type II (ORPHA:2637, frequent)
- PDE4D: PDE4D haploinsufficiency syndrome (ORPHA:439822, occasional)
- PEX2: peroxisome biogenesis disorder 5B (OMIM:614867, 1/1)
- PGM2L1: neurodevelopmental disorder with hypotonia, dysmorphic facies, and skin abnormalities (OMIM:620191, 2/4)
- PGM3: immunodeficiency 23 (OMIM:615816, 3/9)
- PHF6: Borjeson-Forssman-Lehmann syndrome (ORPHA:127, occasional)
- PHIP: PHIP-related behavioral problems-intellectual disability-obesity-dysmorphic features syndrome (OMIM:617991)
- PIGG: Early-onset epilepsy-intellectual disability-brain anomalies syndrome (ORPHA:488635, frequent)
- PIGP: developmental and epileptic encephalopathy, 55 (OMIM:617599, 20/20)
- PIGS: glycosylphosphatidylinositol biosynthesis defect 18 (OMIM:618143, 2/4)
- PIGT: Intellectual disability-seizures-hypophosphatasia-ophthalmic-skeletal anomalies syndrome (ORPHA:369837, occasional)
- PIGU (phosphatidylinositol glycan anchor biosynthesis class U): glycosylphosphatidylinositol biosynthesis defect 21 (OMIM:618590, 1/5)
- PIK3CA: megalencephaly-capillary malformation-polymicrogyria syndrome (OMIM:602501); Megalencephaly-capillary malformation-polymicrogyria syndrome (ORPHA:60040, frequent)
- PIK3R1: SHORT syndrome (ORPHA:3163, very frequent); SHORT syndrome (OMIM:269880, 2/6)
- PLAGL1: Paternal uniparental disomy of chromosome 6 syndrome (ORPHA:96191, occasional)
- PLK4: Seckel syndrome (ORPHA:808, frequent)
- PLOD1: Ehlers-Danlos syndrome, kyphoscoliotic type 1 (OMIM:225400, 14/14); Kyphoscoliotic Ehlers-Danlos syndrome due to lysyl hydroxylase 1 deficiency (ORPHA:1900, very frequent)
- PMM2: PMM2-CDG (ORPHA:79318, frequent)
- POGZ: intellectual disability-microcephaly-strabismus-behavioral abnormalities syndrome (OMIM:616364, 11/47); White-Sutton syndrome (ORPHA:468678, very rare)
- POLR1A: leukodystrophy, hypomyelinating, 27 (OMIM:620675, 2/2)
- POLR3A (RNA polymerase III subunit A): Wiedemann-Rautenstrauch syndrome (ORPHA:3455, frequent)
- POLR3GL: short stature, oligodontia, dysmorphic facies, and motor delay (OMIM:619234, 1/3)
- PORCN: focal dermal hypoplasia (OMIM:305600)
- PPFIA3: PPFIA3-related neurodevelopmental disorder (OMIM:621122, 1/1)
- PPP1CB: Noonan syndrome-like disorder with loose anagen hair 2 (OMIM:617506, 4/8)
- PPP1R15B: Primary microcephaly-mild intellectual disability-young-onset diabetes syndrome (ORPHA:391408, occasional)
- PPP2R1A: Houge-Janssens syndrome 2 (OMIM:616362, 2/8); Houge-Janssens syndrome type 2 (ORPHA:457284, occasional)
- PRDM5: brittle cornea syndrome 2 (OMIM:614170, 8/8); Brittle cornea syndrome (ORPHA:90354, very frequent)
- PTCH1: Monosomy 9q22.3 syndrome (ORPHA:77301, frequent)
- PTDSS1: Lenz-Majewski hyperostotic dwarfism (OMIM:151050, 5/5); Lenz-Majewski hyperostotic dysplasia (ORPHA:2658, very frequent)
- PTEN: macrocephaly-autism syndrome (OMIM:605309, 1/3); Bannayan-Riley-Ruvalcaba syndrome (ORPHA:109, occasional)
- PTHLH: Brachydactyly type E (ORPHA:93387, frequent)
- PTPN11: Noonan syndrome (ORPHA:648, very frequent)
- PTPN2: Oligoarticular juvenile idiopathic arthritis (ORPHA:85410, frequent)
- PTPN22: Oligoarticular juvenile idiopathic arthritis (ORPHA:85410, frequent)
- PUF60: 8q24.3 microdeletion syndrome (ORPHA:508488, frequent); 8q24.3 microdeletion syndrome (OMIM:615583, 5/6)
- PUM1: neurodevelopmental disorder with motor abnormalities, seizures, and facial dysmorphism (OMIM:620719, 1/1)
- PUS1: myopathy, lactic acidosis, and sideroblastic anemia 1 (OMIM:600462, 1/2)
- PYCR1: autosomal recessive cutis laxa type 2B (OMIM:612940, 5/5); Geroderma osteodysplastica (ORPHA:2078, very frequent)
- PYCR2: PYCR2-related microcephaly-progressive leukoencephalopathy (ORPHA:481152, occasional)
- PYROXD1: myofibrillar myopathy 8 (OMIM:617258, 4/9)
- RAB3GAP1: Warburg micro syndrome 1 (OMIM:600118, occasional)
- RAB3GAP2: Martsolf syndrome 1 (OMIM:212720)
- RAC1: intellectual developmental disorder, autosomal dominant 48 (OMIM:617751, 1/7); Microcephaly-corpus callosum and cerebellar vermis hypoplasia-facial dysmorphism-intellectual disability syndrome (ORPHA:500159, occasional)
- RAD21 (RAD21 cohesin complex component): Trichorhinophalangeal syndrome type 2 (ORPHA:502, frequent)
- RAF1: Noonan syndrome (ORPHA:648, very frequent)
- RAI1: PMP22-RAI1 contiguous gene duplication syndrome (ORPHA:477817, frequent)
- RAP1B: thrombocytopenia 11 with multiple congenital anomalies and dysmorphic facies (OMIM:620654, 1/1)
- RAP1GDS1: Alfadhel syndrome (OMIM:620655, 1/1)
- RASA2: Noonan syndrome (ORPHA:648, very frequent)
- RBBP8: Seckel syndrome (ORPHA:808, frequent)
- RECQL: RECON progeroid syndrome (OMIM:620370, 1/3)
- RET: multiple endocrine neoplasia type 2B (OMIM:162300)
- RFC2: Williams syndrome (ORPHA:904, occasional)
- RFX7: intellectual developmental disorder, autosomal dominant 71, with behavioral abnormalities (OMIM:620330, 2/14)
- RIN2: RIN2 syndrome (OMIM:613075, 4/4); RIN2 syndrome (ORPHA:217335, very frequent)
- RIT1: Noonan syndrome (ORPHA:648, very frequent)
- RMP64: anauxetic dysplasia 3 (OMIM:618853, 5/5)
- RMRP: Cartilage-hair hypoplasia (ORPHA:175, occasional); cartilage-hair hypoplasia (OMIM:250250, 91/95); Metaphyseal Dysplasia without Hypotrichosis (OMIM:250460, 1/2); 1 more
- RNF125: Tenorio syndrome (OMIM:616260, 1/6)
- RNF13: RNF13-related severe early-onset epileptic encephalopathy (ORPHA:544503, occasional)
- RNU2-2: developmental and epileptic encephalopathy 119 (OMIM:621304, 1/8)
- RNU5B-1: neurodevelopmental disorder with seizures and joint laxity (OMIM:621302, 8/11)
- ROR2: autosomal recessive Robinow syndrome (OMIM:268310, 1/2)
- RPS6KA3 (ribosomal protein S6 kinase A3): Coffin-Lowry syndrome (ORPHA:192, very frequent)
- RRAS (RAS related): Noonan syndrome (ORPHA:648, very frequent)
- RRAS2: Noonan syndrome (ORPHA:648, very frequent)
- RREB1: 22q11.2 deletion syndrome (ORPHA:567, occasional)
- RTL1: Temple syndrome due to paternal 14q32.2 hypomethylation (ORPHA:254531, very frequent); Kagami-Ogata syndrome due to maternal 14q32.2 microdeletion (ORPHA:254528, frequent); Temple syndrome due to maternal uniparental disomy of chromosome 14 (ORPHA:96184, frequent)
- RUSC2: intellectual developmental disorder, autosomal recessive 61 (OMIM:617773, 1/3)
- RYR1: Central core disease (ORPHA:597, frequent); King Denborough syndrome (OMIM:619542, 3/4); Moderate multiminicore disease with hand involvement (ORPHA:178145, frequent); 2 more
- SATB1: KOHLSCHUTTER-TONZ SYNDROME-LIKE (OMIM:619229, 4/16)
- SATB2: SATB2-associated syndrome due to a pathogenic variant (ORPHA:576283, occasional); 2q32q33 deletion syndrome (ORPHA:251019, occasional)
- SCAF4 (SR-related CTD associated factor 4): Fliedner-Zweier syndrome (OMIM:620511, 1/1)
- SCAPER: Bardet-Biedl syndrome (ORPHA:110, occasional)
- SCARF2: van den Ende-Gupta syndrome (OMIM:600920, 2/2)
- SCLT1: Bardet-Biedl syndrome (ORPHA:110, occasional)
- SCUBE3: short stature, facial dysmorphism, and skeletal anomalies with or without cardiac anomalies 2 (OMIM:619184, 2/8)
- SDCCAG8: Bardet-Biedl syndrome (ORPHA:110, occasional)
- SEC23A: craniolenticulosutural dysplasia (OMIM:607812, 1/3); Craniolenticulosutural dysplasia (ORPHA:50814, occasional)
- SEC24C: 22q11.2 deletion syndrome (ORPHA:567, occasional)
- SEC24D: Cole-Carpenter syndrome (ORPHA:2050, occasional)
- SEL1L: progressive ataxia absent speech neurodevelopmental disorder with poor growth and dysmorphic facies (OMIM:621067, 1/3)
- SEMA5A: Monosomy 5p syndrome (ORPHA:281, occasional)
- SERPINH1: osteogenesis imperfecta type 10 (OMIM:613848)
- SET: intellectual developmental disorder, autosomal dominant 58 (OMIM:618106, 1/5)
- SETD1A: neurodevelopmental disorder with speech impairment and dysmorphic facies (OMIM:619056, 7/13)
- SHANK3: Phelan-McDermid syndrome (OMIM:606232, 8/32)
- SHOC2: Noonan syndrome-like disorder with loose anagen hair 1 (OMIM:607721, 5/5)
- SIN3A: 15q24 microdeletion syndrome (ORPHA:94065, frequent); chromosome 15q24 deletion syndrome (OMIM:613406, 5/10); SIN3-related intellectual disability syndrome due to a point mutation (ORPHA:500166, frequent)
- SIN3B: SIN3-related intellectual disability syndrome due to a point mutation (ORPHA:500166, frequent)
- SKI: Shprintzen-Goldberg syndrome (ORPHA:2462, frequent); Shprintzen-Goldberg syndrome (OMIM:182212, 31/47)
- SLC10A7: short stature, amelogenesis imperfecta, and skeletal dysplasia with scoliosis (OMIM:618363, 2/5)
- SLC26A2: Diastrophic dysplasia (ORPHA:628, occasional)
- SLC2A10: Arterial tortuosity syndrome (ORPHA:3342, frequent); arterial tortuosity syndrome (OMIM:208050, 12/14)
- SLC35A2: SLC35A2-CDG (ORPHA:356961, very rare)
- SLC35B2: leukodystrophy, hypomyelinating, 26, with chondrodysplasia (OMIM:620269, 1/2)
- SLC39A13: Ehlers-Danlos syndrome, spondylodysplastic type, 3 (OMIM:612350)
- SLC39A8: SLC39A8-CDG (OMIM:616721, 2/8)
- SLC6A8: creatine transporter deficiency (OMIM:300352); X-linked creatine transporter deficiency (ORPHA:52503, occasional)
- SLC6A9: atypical glycine encephalopathy (OMIM:617301)
- SLC9A6: Christianson syndrome (ORPHA:85278, occasional)
- SMAD2: Loeys-Dietz syndrome 6 (OMIM:619656, 1/5); Loeys-Dietz syndrome (ORPHA:60030, frequent)
- SMAD3: Aneurysm-osteoarthritis syndrome (ORPHA:284984, occasional); aneurysm-osteoarthritis syndrome (OMIM:613795, 30/116); Loeys-Dietz syndrome (ORPHA:60030, frequent)
- SMARCA2: blepharophimosis-impaired intellectual development syndrome (OMIM:619293, 3/12)
- SMARCA4: Coffin-Siris syndrome (ORPHA:1465, frequent)
- SMARCB1: intellectual disability, autosomal dominant 15 (OMIM:614608, 2/3); Coffin-Siris syndrome (ORPHA:1465, frequent)
- SMARCC2: Coffin-Siris syndrome (ORPHA:1465, frequent)
- SMARCD1: Coffin-Siris syndrome (ORPHA:1465, frequent)
- SMARCE1: Coffin-Siris syndrome (ORPHA:1465, frequent)
- SMOC1 (SPARC related modular calcium binding 1): Microphthalmia with limb anomalies (ORPHA:1106, occasional)
- SOBP: impaired intellectual development, anterior maxillary protrusion, and strabismus (OMIM:613671, 7/7)
- SON: ZTTK syndrome (OMIM:617140, 3/7); ZTTK syndrome (ORPHA:500150, frequent)
- SOS1: Noonan syndrome (ORPHA:648, very frequent)
- SOS2: Noonan syndrome (ORPHA:648, very frequent)
- SOX11: Coffin-Siris syndrome (ORPHA:1465, frequent)
- SOX4: Coffin-Siris syndrome (ORPHA:1465, frequent)
- SOX9: campomelic dysplasia (OMIM:114290, 1/5)
- SPARC: osteogenesis imperfecta type 17 (OMIM:616507, 2/2)
- SPART: Autosomal recessive spastic paraplegia type 20 (ORPHA:101000, frequent)
- SPRED2: Noonan syndrome (ORPHA:648, very frequent)
- SPTAN1: neuronopathy, distal hereditary motor, autosomal dominant 11 (OMIM:620528, 1/1); spastic paraplegia 91, autosomal dominant, with or without cerebellar ataxia (OMIM:620538, 1/1)
- SPTBN1: developmental delay, impaired speech, and behavioral abnormalities (OMIM:619475, 1/29)
- SRCAP: developmental delay, hypotonia, musculoskeletal defects, and behavioral abnormalities (OMIM:619595, 17/32); Floating-Harbor syndrome (OMIM:136140)
- STAC3: Native American myopathy (ORPHA:168572, very rare)
- STAG1: STAG1-related intellectual disability-facial dysmorphism-gastroesophageal reflux syndrome (ORPHA:502434, occasional); intellectual developmental disorder, autosomal dominant 47 (OMIM:617635, 5/16)
- STAT3: hyper-IgE recurrent infection syndrome 1, autosomal dominant (OMIM:147060, 39/90); Autosomal dominant hyper-IgE syndrome due to STAT3 deficiency (ORPHA:2314, frequent)
- STAT4: Oligoarticular juvenile idiopathic arthritis (ORPHA:85410, frequent)
- STRADA: Polyhydramnios-megalencephaly-symptomatic epilepsy syndrome (ORPHA:500533, occasional); polyhydramnios, megalencephaly, and symptomatic epilepsy (OMIM:611087, occasional)
- STX1A: Williams syndrome (ORPHA:904, occasional)
- SUZ12: Weaver syndrome (ORPHA:3447, occasional)
- SYT1: infantile hypotonia-oculomotor anomalies-hyperkinetic movements-developmental delay syndrome (OMIM:618218); Infantile hypotonia-oculomotor anomalies-hyperkinetic movements-developmental delay syndrome (ORPHA:522077, occasional)
- TAF1: X-linked intellectual disability-global development delay-facial dysmorphism-sacral caudal remnant syndrome (ORPHA:480907, frequent); intellectual developmental disorder, X-linked, syndromic 33 (OMIM:300966, 6/10)
- TAF4 (TATA-box binding protein associated factor 4): intellectual developmental disorder, autosomal dominant 73 (OMIM:620450, 3/3)
- TANC2: intellectual developmental disorder with autistic features and language delay, with or without seizures (OMIM:618906, 3/9)
- TAOK1: developmental delay with or without intellectual impairment or behavioral abnormalities (OMIM:619575, 8/28)
- TBL1XR1: Pierpont syndrome (ORPHA:487825, occasional)
- TBL2: Williams syndrome (ORPHA:904, occasional)
- TBR1: intellectual developmental disorder with autism and speech delay (OMIM:606053, very rare)
- TBX1 (T-box transcription factor 1): 22q11.2 deletion syndrome (ORPHA:567, occasional)
- TCF12: hypogonadotropic hypogonadism 26 with or without anosmia (OMIM:619718, 4/13)
- TCTN3: Joubert syndrome 18 (OMIM:614815)
- TELO2: TELO2-related intellectual disability-neurodevelopmental disorder (ORPHA:488642, occasional)
- TENT5A: osteogenesis imperfecta, type 18 (OMIM:617952, 20/20)
- TET3: Beck-Fahrner syndrome (OMIM:618798, 1/7)
- TGDS (TDP-glucose 4,6-dehydratase): Catel-Manzke syndrome (OMIM:616145, 2/2); Pierre-Robin sequence-Manzke dysostosis-clinodactyly of the index finger syndrome (ORPHA:1388, occasional)
- TGFB2: Loeys-Dietz syndrome 4 (OMIM:614816, 43/74); Loeys-Dietz syndrome (ORPHA:60030, frequent)
- TGFB3: Loeys-Dietz syndrome (ORPHA:60030, frequent); Rienhoff syndrome (OMIM:615582, 11/45)
- TGFBR1: Loeys-Dietz syndrome 1 (OMIM:609192, 25/37); Loeys-Dietz syndrome (ORPHA:60030, frequent)
- TGFBR2: Loeys-Dietz syndrome 2 (OMIM:610168, 14/16); Loeys-Dietz syndrome (ORPHA:60030, frequent)
- THBS2: Ehlers-Danlos syndrome, classic-like, 3 (OMIM:620865, 3/3)
- THOC2: intellectual developmental disorder, X-linked, syndromic, Kumar type (OMIM:300957, 2/38)
- TLK2: intellectual developmental disorder, autosomal dominant 57 (OMIM:618050)
- TMCO1: craniofacial dysmorphism, skeletal anomalies, and impaired intellectual development 1 (OMIM:213980, occasional)
- TMEM165: TMEM165-congenital disorder of glycosylation (OMIM:614727, 3/3)
- TMEM270: Williams syndrome (ORPHA:904, occasional)
- TMTC3: Periventricular nodular heterotopia (ORPHA:98892, frequent)
- TNNC2 (troponin C2, fast skeletal type): congenital myopathy 15 (OMIM:620161, 1/4)
- TNRC6B: global developmental delay with speech and behavioral abnormalities (OMIM:619243, 8/17)
- TNXB: vesicoureteral reflux 8 (OMIM:615963, 2/2); Ehlers-Danlos syndrome due to tenascin-X deficiency (OMIM:606408, 8/8)
- TOGARAM1: Joubert syndrome 37 (OMIM:619185, 1/5)
- TONSL: SPONASTRIME dysplasia (ORPHA:93357, occasional)
- TRAF7: cardiac, facial, and digital anomalies with developmental delay (OMIM:618164, 4/42)
- TRAIP: Seckel syndrome (ORPHA:808, frequent)
- TRIM32: Bardet-Biedl syndrome (ORPHA:110, occasional)
- TRIM33: Dislocation of the hip-dysmorphism syndrome (ORPHA:2412, frequent)
- TRIM8: focal segmental glomerulosclerosis and neurodevelopmental syndrome (OMIM:619428, 1/5)
- TRIP11: Odontochondrodysplasia (ORPHA:166272, very frequent); Odontochondrodysplasia 1 (OMIM:184260)
- TRIP4: congenital muscular dystrophy-respiratory failure-skin abnormalities-joint hyperlaxity syndrome (OMIM:617066, 4/4); Congenital muscular dystrophy-respiratory failure-skin abnormalities-joint hyperlaxity syndrome (ORPHA:486815, very frequent)
- TRMT10A: microcephaly, short stature, and impaired glucose metabolism 1 (OMIM:616033, 1/3); Primary microcephaly-mild intellectual disability-young-onset diabetes syndrome (ORPHA:391408, occasional)
- TRPS1: Trichorhinophalangeal syndrome type 2 (ORPHA:502, frequent)
- TTC8: Bardet-Biedl syndrome (ORPHA:110, occasional)
- TUBB3: Cortical dysgenesis with pontocerebellar hypoplasia due to TUBB3 mutation (ORPHA:300570, occasional)
- UBE3A: 15q11q13 microduplication syndrome (ORPHA:238446, occasional)
- UBR1: Johanson-Blizzard syndrome (OMIM:243800)
- UFD1: 22q11.2 deletion syndrome (ORPHA:567, occasional)
- UPF3B: Lujan-Fryns syndrome (ORPHA:776, frequent)
- USB1: poikiloderma with neutropenia (OMIM:604173, 2/3)
- USP9X: intellectual developmental disorder, X-linked 99 (OMIM:300919, 1/5); intellectual developmental disorder, X-linked 99, syndromic, female-restricted (OMIM:300968); X-linked female restricted facial dysmorphism-short stature-choanal atresia-intellectual disability (ORPHA:480880, occasional)
- VAMP1: myasthenic syndrome, congenital, 25, presynaptic (OMIM:618323)
- VPS13B: Cohen syndrome (OMIM:216550, 1/1); Cohen syndrome (ORPHA:193, frequent)
- VPS37A: Autosomal recessive spastic paraplegia type 53 (ORPHA:319199, frequent); hereditary spastic paraplegia 53 (OMIM:614898, 8/8)
- VPS37D: Williams syndrome (ORPHA:904, occasional)
- WASF1: neurodevelopmental disorder with absent language and variable seizures (OMIM:618707, 3/5)
- WDPCP (WD repeat containing planar cell polarity effector): Bardet-Biedl syndrome (ORPHA:110, occasional)
- WDR19: Cranioectodermal dysplasia (ORPHA:1515, frequent); cranioectodermal dysplasia 4 (OMIM:614378, 2/2)
- WDR35: Cranioectodermal dysplasia (ORPHA:1515, frequent); cranioectodermal dysplasia 2 (OMIM:613610)
- WNT1 (Wnt family member 1): osteogenesis imperfecta type 15 (OMIM:615220, 3/9)
- WSB2: Luo-Agrawal neurodevelopmental syndrome (OMIM:621552, 2/2)
- XYLT1: XYLT1-CDG (ORPHA:370930, frequent); Desbuquois dysplasia 2 (OMIM:615777); Desbuquois syndrome (ORPHA:1425, very frequent)
- XYLT2: Spondylo-ocular syndrome (ORPHA:85194, occasional)
- YARS1: neurologic, endocrine, and pancreatic disease, multisystem, infantile-onset 2 (OMIM:619418, 1/2)
- YWHAG: developmental and epileptic encephalopathy, 56 (OMIM:617665, 1/4)
- ZBTB20: Primrose syndrome (OMIM:259050, 3/6)
- ZDHHC9: Lujan-Fryns syndrome (ORPHA:776, frequent)
- ZFX: intellectual developmental disorder, X-linked, syndromic 37 (OMIM:301118, 2/2)
- ZMIZ1: neurodevelopmental disorder with dysmorphic facies and distal skeletal anomalies (OMIM:618659, 8/18)
- ZMYM2: neurodevelopmental-craniofacial syndrome with variable renal and cardiac abnormalities (OMIM:619522, 2/19)
- ZMYM3: intellectual developmental disorder, X-linked 112 (OMIM:301111, 1/1)
- ZNF341: hyper-IgE recurrent infection syndrome 3, autosomal recessive (OMIM:618282, very rare)
- ZNF469: Brittle cornea syndrome (ORPHA:90354, very frequent); brittle cornea syndrome 1 (OMIM:229200)

Genes in whose patients this phenotype was looked for and not seen (7):
- MBTPS2 (membrane bound transcription factor peptidase, site 2): osteogenesis imperfecta, type 19 (OMIM:301014, 0/8)
- RNU6ATAC (RNA, U6atac small nuclear): Mendez-Johnson immunoneurologic syndrome (OMIM:621585, 0/1)
- ITGAV (integrin subunit alpha V): immune dysregulation, neurodevelopmental defects, and colitis (OMIM:621375, 0/2)
- SERPINF1 (serpin family F member 1): osteogenesis imperfecta type 6 (OMIM:613982, 0/4)
- H3-3B (H3.3 histone B): Bryant-Li-Bhoj neurodevelopmental syndrome 2 (OMIM:619721, 0/13)
- SNUPN (snurportin 1): muscular dystrophy, limb-girdle, autosomal recessive 29 (OMIM:620793, 0/5)
- COL9A1 : Stickler syndrome, type 4 (OMIM:614134, 0/3)

Further genes annotated to more specific terms (61):
- AP4B1 (adaptor related protein complex 4 subunit beta 1)
- AP4E1 (adaptor related protein complex 4 subunit epsilon 1)
- AP4M1 (adaptor related protein complex 4 subunit mu 1)
- AP4S1 (adaptor related protein complex 4 subunit sigma 1)
- ASAH1 (N-acylsphingosine amidohydrolase 1)
- ATP6V1A (ATPase H+ transporting V1 subunit A)
- CAMTA1 (calmodulin binding transcription activator 1)
- CHD7 (chromodomain helicase DNA binding protein 7)
- CNKSR2 (connector enhancer of kinase suppressor of Ras 2)
- COL13A1 (collagen type XIII alpha 1 chain)
- CRELD1 (CRELD disulfide isomerase 1)
- DOT1L (DOT1 like histone lysine methyltransferase)
- DUSP6 (dual specificity phosphatase 6)
- ECEL1 (endothelin converting enzyme like 1)
- EMX2 (empty spiracles homeobox 2)
- ERI1 (exoribonuclease 1)
- ESAM (endothelial cell adhesion molecule)
- FGF17 (fibroblast growth factor 17)
- FGF8 (fibroblast growth factor 8)
- FGFR1 (fibroblast growth factor receptor 1)
- GLI3 (GLI family zinc finger 3)
- GNRH1 (gonadotropin releasing hormone 1)
- GNRHR (gonadotropin releasing hormone receptor)
- GON4L (gon-4 like)
- HIVEP2 (HIVEP zinc finger 2)
- HS6ST1 (heparan sulfate 6-O-sulfotransferase 1)
- HYAL1 (hyaluronidase 1)
- KISS1 (KiSS-1 metastasis suppressor)
- KISS1R (KISS1 receptor)
- KLHL20 (kelch like family member 20)
- LMX1B (LIM homeobox transcription factor 1 beta)
- MAP2K1 (mitogen-activated protein kinase kinase 1)
- MCTP2 (multiple C2 and transmembrane domain containing 2)
- MEFV (MEFV innate immunity regulator, pyrin)
- MFN2 (mitofusin 2)
- MOCS3 (molybdenum cofactor synthesis 3)
- MSTO1 (misato mitochondrial distribution and morphology regulator 1)
- NFASC (neurofascin)
- NHLH2 (nescient helix-loop-helix 2)
- NLRP1 (NLR family pyrin domain containing 1)
- NSMF (NMDA receptor synaptonuclear signaling and neuronal migration factor)
- OTUD6B (OTU deubiquitinase 6B)
- P4HTM (prolyl 4-hydroxylase, transmembrane)
- PKDCC (protein kinase domain containing, cytoplasmic)
- PLAA (phospholipase A2 activating protein)
- PPIB (peptidylprolyl isomerase B)
- PROK2 (prokineticin 2)
- PROKR2 (prokineticin receptor 2)
- PRR12 (proline rich 12)
- RSPRY1 (ring finger and SPRY domain containing 1)
- SLC13A1 (solute carrier family 13 member 1)
- SMS (spermine synthase)
- SP7 (Sp7 transcription factor)
- SPRY4 (sprouty RTK signaling antagonist 4)
- TAC3 (tachykinin precursor 3)
- TACR3 (tachykinin receptor 3)
- TDO2 (tryptophan 2,3-dioxygenase)
- TNFRSF1A (TNF receptor superfamily member 1A)
- TRPV4 (transient receptor potential cation channel subfamily V member 4)
- WDR11 (WD repeat domain 11)
- YY1 (YY1 transcription factor)
